Yaba-like disease virus 49R protein (gene: 49R)
Homo sapiens, Enrichr library Virus-Host PPI P-HIPSTer 2020

Set type: human proteins that interact, or are predicted to interact, with a virus or viral protein
Resource: http://phipster.org/

Genes (83):
ARRB2 ATM BRCA1 BTAF1 CDK2 CHD3 CSNK2A1 DDX1 DDX10 DDX17 DDX18 DDX19A DDX19B DDX20 DDX21 DDX23 DDX25 DDX27 DDX28 DDX31 DDX39A DDX39B DDX3X DDX4 DDX41
DDX42 DDX43 DDX46 DDX47 DDX49 DDX5 DDX50 DDX51 DDX52 DDX53 DDX54 DDX56 DDX59 DDX6 DHX40 DHX9 EIF4A1 EIF4A2 EIF4A3 EIF4G3 ELAVL1 EP400 ERCC6 GRB2 GSK3B
HLTF MAGOH NUP214 PABPC1 PAICS PDCD4 PKM PSMD4 RB1 RBL1 RBL2 RECQL5 SFN SIRT1 SMARCA4 SMARCA5 SRC STAT1 STAT3 TDRD12 TDRD9 TK1 TTF2 TUBB UBC
UBD VCP YWHAB YWHAE YWHAG YWHAH YWHAQ YWHAZ
